Gene set: FLI1 21571218 ChIP-Seq MEGAKARYOCYTES Human (part 2 of 2)
Species: Homo sapiens
Database: Enrichr library ChEA 2022
Study: PMID:21571218
Set type: target genes near binding peaks of a transcription factor in ChIP experiments
Resource: https://maayanlab.cloud/chea3/

Genes, continued:
NCOR2, NCR2, NCSTN, NDEL1, NDFIP2, NDRG1, NDST1, NDST3, NDUFA12, NDUFA13, NDUFA2, NDUFA6, NDUFA8, NDUFAB1, NDUFAF1, NDUFAF3, NDUFB3, NDUFB5, NDUFB6, NDUFB9, NDUFC1, NDUFS1, NDUFS2, NDUFS3, NDUFS5,
NDUFS8, NDUFV1, NDUFV2, NEBL, NECAP1, NECAP2, NEDD9, NEIL1, NEIL2, NEK10, NEK3, NEK4, NEK6, NELL2, NENF, NES, NEU4, NEURL1B, NEURL3, NF1, NFASC, NFAT5, NFATC1, NFATC2, NFATC2IP,
NFE2L1, NFE2L2, NFE2L3, NFIC, NFIX, NFKB1, NFXL1, NFYA, NFYB, NFYC, NGDN, NGEF, NGFR, NGLY1, NGRN, NHERF1, NHERF2, NHLRC1, NHLRC2, NID1, NINJ1, NINJ2, NIP7, NIPA2, NIPAL3,
NIPBL, NIPSNAP1, NIT1, NKAP, NKIRAS1, NKIRAS2, NKPD1, NKX6-2, NLGN1, NLGN4X, NLK, NLRC3, NLRC5, NLRP1, NLRP11, NLRP2, NLRP3, NLRP5, NLRP6, NME1, NME1-NME2, NME7, NMI, NMNAT1, NMRAL1,
NMS, NMUR1, NOAZFP, NOB1, NOC2L, NOC3L, NOD2, NOL10, NOL11, NOL12, NOL4, NOL6, NOL7, NOLC1, NONO, NOP10, NOP16, NOSIP, NOTCH1, NOTCH2, NPFF, NPHP4, NPM2, NPR3, NPTX1,
NPW, NQO2, NR1D1, NR1H2, NR1H3, NR4A2, NR4A3, NRAS, NRF1, NRGN, NRIP1, NRP2, NRSN2, NRXN1, NRXN2, NRXN3, NSA2, NSD1, NSFL1C, NSL1, NSMCE1, NSMCE2, NSUN2, NSUN3, NSUN4,
NSUN5, NSUN6, NT5C2, NT5M, NTHL1, NTM, NTRK3, NTSR1, NUAK2, NUB1, NUBP1, NUBP2, NUCLEOLIN, NUDCD1, NUDCD3, NUDT1, NUDT12, NUDT14, NUDT15, NUDT21, NUDT22, NUDT5, NUF2, NUFIP1, NUFIP2,
NUP107, NUP155, NUP160, NUP210, NUP214, NUP50, NUP54, NXF1, NXT1, NXT2, OAF, OAS2, OCEL1, OCIAD1, ODF2, ODF2L, ODF4, OFD1, OGDH, OGFOD1, OGFOD2, OGG1, OGT, OLFM3, OMA1,
OPA1, OPA3, OPCML, OPHN1, OPLAH, OPRD1, OPTN, OR10A5, OR10V1, OR1E2, OR1F1, OR1K1, OR2AT4, OR2B6, OR2C1, OR2T8, OR2W3, OR4A5, OR4C46, OR4D1, OR4D11, OR4D9, OR4F16, OR56B1, OR6A2,
OR6S1, ORAI1, ORMDL1, ORMDL3, OSBPL10, OSBPL3, OSBPL5, OSBPL7, OSCP1, OSGEP, OSGEPL1, OSR1, OSTF1, OSTM1, OTOF, OTOS, OTUB1, OTUD5, OVCA2, OVOL1, OXNAD1, OXSM, OXSR1, P2RX3, P2RX4,
P2RX7, P2RY1, P2RY2, P2RY6, P2RY8, PABPC1, PACRG, PACS2, PADI1, PADI4, PAFAH1B2, PAFAH2, PAG1, PAIP2, PAIP2B, PAK2, PAK3, PALB2, PALM, PANX1, PAOX, PAPOLA, PAPOLB, PAPOLG, PAPPA,
PAQR4, PAQR7, PAQR8, PAQR9, PARD3, PARK7, PARL, PARN, PARP11, PARP4, PARP6, PARVB, PAX1, PAX8, PBX1, PBX3, PCBD2, PCBP1, PCBP3, PCCA, PCDH12, PCDH15, PCDH8, PCM1, PCMT1,
PCMTD1, PCNP, PCOLCE2, PCSK5, PCSK6, PCTP, PDAP1, PDCD1, PDCD11, PDCD2, PDCD6, PDCD6IP, PDCD7, PDCL, PDE10A, PDE11A, PDE12, PDE1B, PDE2A, PDE3A, PDE4A, PDE4B, PDE4D, PDE4DIP, PDE6B,
PDE6D, PDE9A, PDF, PDGFB, PDIA5, PDIA6, PDIK1L, PDLIM7, PDPK1, PDRG1, PDSS1, PDSS2, PDXDC1, PDZD11, PDZD8, PDZK1IP1, PDZRN3, PEAR1, PEBP4, PECAM1, PELI2, PEMT, PENK, PEPD, PER1,
PER2, PEX1, PEX12, PEX14, PEX16, PEX3, PEX6, PEX7, PF4, PFDN2, PFDN5, PFKFB3, PFKM, PFKP, PFN1, PGAM5, PGAP3, PGBD4, PGF, PGGT1B, PGM2, PGPEP1, PGS1, PHACTR1, PHACTR3,
PHAX, PHB2, PHF12, PHF14, PHF2, PHF20, PHF21B, PHF23, PHF5A, PHKB, PHLDA2, PHOSPHO2, PHRF1, PHTF2, PHYH, PI4KA, PIBF1, PICALM, PIGB, PIGC, PIGF, PIGH, PIGL, PIGM, PIGO,
PIGP, PIGT, PIGU, PIGW, PIGZ, PIH1D1, PIK3AP1, PIK3C3, PIK3CA, PIK3CD, PIK3CG, PIK3R1, PIK3R2, PIK3R5, PIK3R6, PIM3, PINX1, PIP4K2B, PIP5K1B, PIP5K1C, PISD, PITPNB, PITRM1, PKD1L2, PKHD1,
PKIB, PKIG, PKN1, PKP4, PLA2G15, PLA2G1B, PLA2G6, PLAA, PLAC8, PLAGL1, PLAT, PLAU, PLB1, PLCB3, PLCG2, PLCH1, PLCL1, PLCL2, PLCXD1, PLD3, PLEKHA3, PLEKHA6, PLEKHF1, PLEKHF2, PLEKHG1,
PLEKHG2, PLEKHG3, PLEKHG4B, PLEKHM1, PLEKHO2, PLIN2, PLXDC2, PLXNA4, PLXNB2, PLXND1, PMFBP1, PMPCA, PMS1, PNKP, PNLDC1, PNMA2, PNN, PNOC, PNPT1, PODNL1, PODXL, POFUT2, POGZ, POLA1, POLA2,
POLD4, POLDIP2, POLE, POLE3, POLG, POLG2, POLH, POLI, POLL, POLM, POLN, POLR1A, POLR1B, POLR1C, POLR1E, POLR2A, POLR2C, POLR2E, POLR2F, POLR2G, POLR2H, POLR2I, POLR2K, POLR3A, POLR3B,
POLR3D, POLR3GL, POLRMT, POM121, POM121C, POMP, POMT1, POP4, POP5, POT1, POTEG, POU1F1, POU2AF1, POU2F1, POU4F3, PPARD, PPCDC, PPCS, PPFIA1, PPFIA3, PPHLN1, PPIAL4F, PPIB, PPID, PPIE,
PPIF, PPIG, PPIH, PPIL1, PPIL2, PPM1A, PPM1B, PPM1F, PPM1G, PPM1H, PPM1M, PPME1, PPP1CB, PPP1R12C, PPP1R3B, PPP1R3G, PPP1R9A, PPP1R9B, PPP2CA, PPP2R2B, PPP2R3B, PPP2R5A, PPP2R5E, PPP3CA, PPP3R1,
PPP4C, PQBP1, PRDM12, PRDM15, PRDM16, PRDM2, PRDM4, PRDX1, PRDX3, PRDX5, PRDX6, PREB, PREX1, PREX2, PRH1, PRICKLE2, PRIM2, PRKAA1, PRKAB1, PRKAG1, PRKAR1A, PRKAR1B, PRKAR2B, PRKCA, PRKCB,
PRKCE, PRKCQ, PRKCSH, PRKD2, PRKG1, PRKG2, PRKRIP1, PRLHR, PRMT2, PRMT3, PRMT6, PRMT7, PROK2, PROM1, PRP4K, PRPF18, PRPF19, PRPF3, PRPF31, PRPF38A, PRPF38B, PRPF39, PRPF4, PRPF6, PRPSAP2,
PRR14, PRR20A, PRR4, PRR5, PRR5-ARHGAP8, PRR7, PRRG2, PRRT2, PRSS1, PRSS22, PRSS38, PRX, PSD4, PSEN1, PSEN2, PSMA1, PSMA6, PSMB1, PSMB10, PSMB3, PSMB4, PSMB5, PSMC1, PSMC2, PSMC5,
PSMC6, PSMD12, PSMD13, PSMD14, PSMD4, PSMD6, PSMD7, PSMD8, PSME3, PSME4, PSMF1, PSMG3, PSMG4, PSPC1, PSRC1, PSTPIP2, PTBP1, PTCD2, PTCH1, PTCH2, PTDSS1, PTDSS2, PTER, PTGDR, PTGS2,
PTHLH, PTK2, PTK2B, PTMA, PTP4A2, PTP4A3, PTPDC1, PTPN1, PTPN12, PTPN14, PTPN18, PTPN2, PTPN23, PTPN4, PTPN6, PTPN7, PTPRD, PTPRE, PTPRF, PTPRH, PTPRJ, PTPRN, PTPRN2, PTPRR, PTPRU,
PTRH2, PTTG1, PTTG1IP, PUF60, PUM2, PURB, PUS10, PVALB, PWP1, PWWP2A, PXK, PXMP2, PXT1, PYCR2, PYGO2, QTMAN, RAB10, RAB11A, RAB11FIP3, RAB14, RAB17, RAB18, RAB24, RAB2B, RAB30,
RAB31, RAB32, RAB33B, RAB35, RAB37, RAB3C, RAB3GAP2, RAB3IL1, RAB3IP, RAB40B, RAB43, RAB4B, RAB5A, RAB6B, RAB7A, RAB8A, RABEP2, RABGEF1, RABGGTA, RABIF, RAC1, RAC2, RACGAP1, RAD1, RAD21,
RAD50, RAD51, RAD51AP1, RAD52, RAD9B, RADIL, RAE1, RAI1, RALB, RALGAPA2, RALGAPB, RALGDS, RALY, RAMP1, RAMP3, RANBP1, RANBP17, RANBP3, RANBP9, RANGAP1, RAP1GAP, RAP1GAP2, RAP2A, RAP2C, RAPGEF1,
RAPGEF4, RAPGEF5, RAPGEF6, RARA, RARG, RARRES1, RARS2, RASA2, RASA3, RASAL3, RASGEF1B, RASGRP2, RASGRP3, RASIP1, RASSF1, RASSF2, RB1CC1, RBAK, RBM12, RBM12B, RBM17, RBM18, RBM19, RBM22, RBM3,
RBM33, RBM34, RBM39, RBM5, RBM7, RBMS1, RBMS2, RBX1, RCAN3, RCBTB2, RCHY1, RCN1, RCN3, RCOR1, RDH13, RDH16, RDM1, RECK, RECQL, RECQL5, REEP1, REEP2, REL, RELA, RELL1,
RER1, REV3L, REXO4, RFC2, RFC4, RFC5, RFFL, RFT1, RFTN1, RFWD3, RFX1, RFX2, RFX3, RFX8, RFXANK, RGL4, RGS1, RGS10, RGS12, RGS14, RGS3, RGS6, RGS9, RHBDF2, RHBDL3,
RHBG, RHCG, RHEB, RHOB, RHOBTB3, RHOF, RHOH, RHOT1, RHOU, RHPN1, RIC8B, RICTOR, RILPL2, RINT1, RIOK1, RIOK3, RLIM, RMND1, RNASE1, RNASE12, RNASE3, RNASEH1, RNASEK, RNASET2, RNF121,
RNF122, RNF125, RNF139, RNF14, RNF145, RNF149, RNF166, RNF167, RNF168, RNF182, RNF214, RNF216, RNF24, RNF25, RNF34, RNF38, RNF40, RNF41, RNF44, RNF6, RNFT2, RNGTT, RNH1, RNMT, RNPEP,
ROBO3, ROCK2, ROPN1L, RPA2, RPA3, RPE, RPF2, RPGR, RPH3AL, RPIA, RPL10, RPL11, RPL12, RPL15, RPL18A, RPL19, RPL21, RPL22L1, RPL23A, RPL24, RPL26, RPL26L1, RPL27, RPL27A, RPL28,
RPL29, RPL3, RPL30, RPL31, RPL32, RPL34, RPL36, RPL36A, RPL37, RPL37A, RPL38, RPL4, RPL41, RPL6, RPL7L1, RPLP1, RPLP2, RPN1, RPP14, RPP38, RPP40, RPRD1B, RPRML, RPS11, RPS14,
RPS15, RPS16, RPS19, RPS19BP1, RPS21, RPS23, RPS25, RPS26, RPS27, RPS27A, RPS27L, RPS29, RPS3, RPS3A, RPS5, RPS6KA1, RPS6KA2, RPS6KA5, RPS6KB1, RPS6KB2, RPS7, RPSA, RPUSD2, RRAGA, RRAS,
RRM1, RRM2B, RRP12, RRP15, RRP9, RRS1, RSAD1, RSBN1L, RSL1D1, RSL24D1, RSPH1, RSPO4, RSRC1, RSU1, RTEL1, RTN1, RTN2, RTTN, RUFY1, RUFY2, RUFY4, RUNDC3A, RUNX1, RUNX1T1, RUNX3,
RUSC2, RUVBL1, RUVBL2, RWDD2B, RWDD3, RXRA, RYBP, RYK, RYR1, RYR2, RYR3, S100A11, S100B, S100P, S100PBP, S100Z, SAAL1, SACK1A, SAFB2, SAG, SAMD1, SAMD12, SAMD14, SAMD4A, SAMM50,
SART1, SART3, SASH1, SASH3, SASS6, SAXO6, SBNO1, SBNO2, SCAI, SCAMP2, SCAMP4, SCAND1, SCARB1, SCFD1, SCFD2, SCLT1, SCMH1, SCML1, SCN4A, SCNM1, SCO1, SCOC, SCP2, SCPEP1, SCRN1,
SCRN3, SCRT2, SCUBE2, SCYL3, SDAD1, SDC4, SDF2, SDHA, SDHAF1, SDHAF2, SDHB, SDHC, SDHD, SDR39U1, SEC11A, SEC13, SEC14L1, SEC14L3, SEC16A, SEC22B, SEC23B, SEC23IP, SEC24A, SEC24B, SEC24C,
SEC31A, SECISBP2, SECISBP2L, SECTM1, SEH1L, SEL1L, SELL, SEMA4A, SEMA4C, SEMA4D, SEMA5A, SEMA5B, SEMA6A, SEMA7A, SENP2, SENP5, SENP7, SEPHS1, SEPHS2, SEPSECS, SERBP1, SERHL2, SERINC1, SERINC3, SERP1,
SERPINB1, SERPINB12, SERPINB2, SERPINB5, SERPINB6, SERPINB7, SERPINB9, SERPINE1, SERPINE2, SERPINE3, SERPINH1, SERPINI1, SERTAD1, SERTAD2, SETBP1, SETD1A, SETD4, SETD5, SETD6, SETX, SEZ6, SEZ6L, SF3A1, SF3A3, SF3B1,
SF3B2, SF3B4, SFI1, SFMBT1, SFRP4, SFT2D1, SFT2D3, SFTPB, SFXN3, SGMS1, SGPP2, SGTA, SH2B1, SH2B3, SH2D4B, SH3BGRL3, SH3BP1, SH3BP2, SH3BP5L, SH3GL1, SH3KBP1, SH3PXD2A, SH3PXD2B, SH3RF1, SH3RF3,
SH3TC1, SHANK2, SHANK3, SHC1, SHC3, SHC4, SHE, SHISA5, SHOX, SHPK, SHQ1, SHROOM2, SIGIRR, SIGLEC12, SIGLEC5, SIGLEC8, SIGLEC9, SIKE1, SIN3A, SIN3B, SIPA1, SIRPA, SIRPG, SIRT1, SIRT4,
SIRT5, SIRT6, SKA1, SKAP1, SKI, SKP1, SKP2, SLA, SLAIN2, SLC15A4, SLC16A3, SLC16A5, SLC17A5, SLC17A7, SLC17A9, SLC1A3, SLC1A4, SLC1A7, SLC20A2, SLC22A11, SLC22A16, SLC23A2, SLC24A3, SLC25A1, SLC25A10,
SLC25A13, SLC25A14, SLC25A15, SLC25A29, SLC25A3, SLC25A32, SLC25A37, SLC25A40, SLC25A45, SLC25A46, SLC25A6, SLC26A2, SLC26A6, SLC27A3, SLC29A2, SLC29A3, SLC2A1, SLC2A11, SLC2A3, SLC2A8, SLC30A3, SLC30A5, SLC30A6, SLC30A7, SLC30A9,
SLC33A1, SLC35A4, SLC35A5, SLC35B3, SLC35B4, SLC35C1, SLC35E1, SLC35F5, SLC35H1, SLC38A1, SLC38A10, SLC38A11, SLC38A3, SLC39A11, SLC39A13, SLC39A6, SLC39A9, SLC3A1, SLC44A2, SLC44A3, SLC45A4, SLC4A1, SLC4A1AP, SLC5A9, SLC67A2,
SLC6A12, SLC6A13, SLC6A2, SLC6A4, SLC6A6, SLC6A9, SLC75A1, SLC7A5, SLC7A7, SLC8A2, SLC8A3, SLC9A1, SLC9A7, SLC9A8, SLC9A9, SLCO2B1, SLCO3A1, SLFN12L, SLFN14, SLIT3, SLTM, SLU7, SMAD2, SMAD6, SMAP2,
SMARCA4, SMARCAD1, SMARCAL1, SMARCC1, SMARCD2, SMARCD3, SMC1A, SMC2, SMC5, SMG5, SMG6, SMNDC1, SMOX, SMTN, SMUG1, SMYD3, SNAI1, SNAI2, SNAP23, SNAP29, SNAP47, SNAPC2, SNAPC5, SNCB, SND1,
SNED1, SNF8, SNIP1, SNRNP200, SNRNP35, SNRNP40, SNRPA1, SNRPB, SNRPB2, SNRPC, SNRPD1, SNRPD3, SNRPE, SNRPG, SNRPN, SNTB2, SNTG2, SNUPN, SNURF, SNX1, SNX14, SNX17, SNX20, SNX27, SNX29,
SNX3, SNX30, SNX8, SNX9, SOAT2, SOCS3, SOCS7, SOD2, SORCS2, SOX1, SOX12, SOX9, SP1, SP100, SP110, SP2, SP4, SP7, SPA17, SPACA3, SPAG7, SPAG8, SPARC, SPARCL1, SPATA1,
SPATA16, SPATC1, SPATS2L, SPC24, SPCS1, SPDYE6, SPG11, SPG7, SPI1, SPIN1, SPIN2B, SPINT1, SPIRE1, SPOCD1, SPOP, SPPL2B, SPRED1, SPRED2, SPRY1, SPRY2, SPSB1, SPSB3, SPTLC1, SPTY2D1, SRA1,
SRBD1, SRC, SRCAP, SRD5A3, SRFBP1, SRGAP1, SRP19, SRP54, SRRM1, SRRM2, SRRT, SRXN1, SSBP1, SSBP2, SSBP4, SSH1, SSR1, SSR2, SSTR2, SSTR3, ST14, ST18, ST3GAL1, ST3GAL5, ST6GAL1,
ST6GALNAC6, ST7, ST8SIA1, STAB1, STAB2, STAG1, STAM, STAM2, STAMBP, STAMBPL1, STARD13, STARD3, STARD4, STAT1, STAT2, STAT3, STAT5A, STAT5B, STAT6, STIL, STIM1, STK10, STK11IP, STK16, STK17A,
STK24, STK32B, STK32C, STK35, STK36, STK38L, STK4, STK40, STMN3, STOM, STOML1, STON2, STRN, STRN3, STRN4, STT3A, STT3B, STX11, STX12, STX16, STX18, STX2, STX4, STXBP1, STXBP2,
STXBP3, STXBP5, STYXL1, SUB1, SUCLG2, SUCNR1, SUGT1, SULT1B1, SULT1E1, SULT6B1, SUMF2, SUMO1, SUOX, SUPT4H1, SUPT5H, SUPT6H, SURF4, SURF6, SVIP, SVOP, SVOPL, SYAP1, SYCE2, SYF2, SYK,
SYMPK, SYN1, SYN3, SYNE1, SYNE2, SYNGAP1, SYNJ1, SYNJ2BP, SYNPR, SYNRG, SYP, SYPL1, SYS1, SYT15, SYT6, SYVN1, TAC4, TACC1, TACC3, TAF10, TAF11, TAF12, TAF13, TAF15, TAF1A,
TAF1B, TAF2, TAF3, TAF6L, TAF7, TAGLN2, TAL1, TANC2, TANK, TAOK1, TAPBPL, TARP, TARS2, TAS2R41, TASP1, TATDN1, TATDN3, TAX1BP1, TAX1BP3, TBC1D10C, TBC1D14, TBC1D15, TBC1D16, TBC1D2, TBC1D21,
TBC1D22A, TBC1D23, TBC1D8, TBCD, TBCE, TBCK, TBL2, TBP, TBPL1, TBX1, TBX10, TBX19, TBXAS1, TCERG1L, TCF15, TCHHL1, TCHP, TCP1, TCP10L, TCTA, TDP1, TEAD3, TECPR1, TECPR2, TEKT5,
TEP1, TERF2, TERF2IP, TES, TESC, TESK1, TET3, TEX10, TEX2, TEX261, TEX264, TFAP2E, TFB1M, TFB2M, TFCP2, TFF2, TFF3, TFG, TFIP11, TFPT, TFRC, TG, TGDS, TGFB1, TGFBR2,
TGFBRAP1, TGIF2, TGOLN2, TGS1, THADA, THAP10, THAP2, THAP5, THAP6, THAP7, THAP8, THG1L, THOC3, THOC5, THPO, THRA, THRB, THTPA, THUMPD2, THUMPD3, TIAM1, TIGD1, TIGD3, TIGD4, TIGD6,
TIMCC, TIMM17B, TIMM8B, TIMP1, TINF2, TIPARP, TIPE1, TIPE2, TIPE3, TJP3, TK2, TKT, TLE4, TLE6, TLN1, TLR1, TLR2, TM2D1, TM2D2, TM4SF1, TM4SF18, TM6SF1, TM7SF2, TM7SF3, TM9SF1,
TM9SF2, TM9SF3, TM9SF4, TMBIM4, TMBIM6, TMC6, TMC8, TMCC1, TMCC2, TMCO1, TMCO6, TMED10, TMED3, TMED4, TMED7, TMED7-TICAM2, TMED9, TMEM101, TMEM102, TMEM108, TMEM11, TMEM115, TMEM120B, TMEM121, TMEM127,
TMEM128, TMEM131, TMEM132B, TMEM132D, TMEM138, TMEM14A, TMEM14B, TMEM150C, TMEM154, TMEM161B, TMEM167A, TMEM168, TMEM175, TMEM179, TMEM179B, TMEM184B, TMEM187, TMEM198, TMEM201, TMEM208, TMEM209, TMEM216, TMEM223, TMEM229B, TMEM231,
TMEM33, TMEM39B, TMEM40, TMEM41B, TMEM43, TMEM44, TMEM51, TMEM52, TMEM60, TMEM62, TMEM63A, TMEM67, TMEM68, TMEM69, TMEM71, TMEM79, TMEM86B, TMEM87A, TMEM87B, TMEM92, TMEM98, TMF1, TMIE, TMPO, TMPRSS13,
TMPRSS9, TMSB4X, TMTC1, TMUB2, TMX1, TMX3, TMX4, TNC, TNFAIP3, TNFAIP6, TNFRSF10C, TNFRSF13B, TNFRSF14, TNFRSF19, TNFRSF1A, TNFRSF21, TNFRSF9, TNFSF14, TNFSF9, TNIK, TNIP2, TNK2, TNKS, TNN, TNNI3,
TNNI3K, TNP1, TNPO3, TNR, TNRC18, TNRC6B, TNRC6C, TNS3, TOE1, TOM1, TOMM20, TOMM22, TOMM40L, TOMM5, TOMM6, TOMM7, TOP1, TOP1MT, TOP2A, TOP3A, TOP3B, TOPBP1, TOR1A, TOR1AIP1, TOR1AIP2,
TOR1B, TOX4, TP53, TP53RK, TP53TG3, TPCN1, TPD52L2, TPK1, TPM3, TPM4, TPMT, TPO, TPP2, TPPP, TPRA1, TPRKB, TPST2, TPT1, TRA2B, TRAF3IP3, TRAF7, TRAPPC1, TRAPPC2, TRAPPC2L, TRAPPC4,
TRAPPC6B, TRAPPC9, TREX1, TRIB1, TRIB3, TRIL, TRIM13, TRIM2, TRIM22, TRIM24, TRIM25, TRIM35, TRIM36, TRIM4, TRIM41, TRIM47, TRIM48, TRIM59, TRIM62, TRIM63, TRIM8, TRIO, TRIP11, TRIP12, TRIP13,
TRIT1, TRMT11, TRMT112, TRMT2A, TRMT6, TRMT61B, TRMU, TRNAU1AP, TRNP1, TRNT1, TRPC1, TRPM3, TRPM5, TRRAP, TRUB2, TSC1, TSC2, TSC22D4, TSEN34, TSEN54, TSG101, TSGA10, TSKS, TSKU, TSLIG3A,
TSNAX, TSPAN16, TSPAN18, TSPAN4, TSPAN5, TSPAN9, TSPY4, TSR1, TSSC4, TSTD2, TTC1, TTC12, TTC14, TTC17, TTC19, TTC23L, TTC28, TTC29, TTC38, TTC9, TTC9C, TTF1, TTK, TTPAL, TTYH1,
TTYH3, TUBA1B, TUBA1C, TUBB1, TUBD1, TUBG1, TUBGCP6, TUG1, TULP1, TULP4, TXLNA, TXLNB, TXN2, TXNDC12, TXNDC17, TXNDC8, TXNIP, TXNL1, TXNL4A, TXNL4B, TXNRD1, TYROBP, TYW3, U2AF2, UBA2,
UBA5, UBA52, UBA7, UBAC1, UBAC2, UBAP2, UBAP2L, UBASH3A, UBASH3B, UBC, UBE2B, UBE2F, UBE2L3, UBE2M, UBE2N, UBE2Q1, UBE2Q2, UBE2V1, UBE2V2, UBE3B, UBE4A, UBL5, UBL7, UBLCP1, UBOX5,
UBP1, UBQLN1, UBR1, UBR4, UBR7, UBTD1, UBXN1, UBXN2B, UBXN4, UBXN6, UBXN7, UBXN8, UCK2, UCKL1, UGDH, UGGT1, UGGT2, ULBP1, ULBP2, ULK4, UMODL1, UNC13A, UNC13B, UNC13D, UNC45A,
UNC50, UNC5B, UPB1, UPF2, UPK3A, UQCRFS1, UQCRH, UQCRQ, URB1, URM1, USE1, USF1, USO1, USP1, USP10, USP12, USP14, USP16, USP19, USP20, USP24, USP3, USP30, USP32, USP36,
USP4, USP44, USP48, USP5, USP7, USPL1, UST, UTP14A, UTP18, UTP23, UTP6, UVRAG, UXS1, VAC14, VAMP1, VAMP2, VAMP5, VAMP7, VANGL2, VASP, VAV1, VAV2, VAV3, VCAM1, VCF1,
VCPIP1, VDAC3, VENTX, VGLL4, VMA12, VN1R4, VPS11, VPS13A, VPS13B, VPS13D, VPS16, VPS18, VPS25, VPS26B, VPS29, VPS33A, VPS33B, VPS36, VPS37B, VPS37C, VPS39, VPS4B, VPS53, VPS72, VPS8,
VRK3, VSTM2A, VSTM2L, VSX1, VTA1, VTI1A, VWF, WAC, WAS, WASF1, WASL, WBP2, WDFY2, WDFY4, WDR12, WDR13, WDR18, WDR24, WDR25, WDR26, WDR27, WDR3, WDR35, WDR37, WDR4,
WDR43, WDR44, WDR48, WDR53, WDR54, WDR5B, WDR70, WDR73, WDR74, WDR88, WDR90, WDTC1, WEE1, WFDC3, WFIKKN2, WIPF1, WIPI2, WNK2, WNT10A, WNT5B, WNT9A, WRAP53, WRNIP1, WSB1, WT1,
WTAP, WWOX, XAB2, XBP1, XCL2, XIRP1, XKR6, XKR7, XPC, XPNPEP1, XPNPEP2, XPNPEP3, XPO5, XPO6, XPO7, XPOT, XRCC2, XRCC4, XRCC5, XRN2, XTBD1, XYLT2, YAF2, YEATS4, YES1,
YIPF2, YIPF3, YIPF4, YIPF5, YKT6, YME1L1, YPEL3, YPEL4, YPEL5, YRDC, YTHDC1, YTHDF3, YWHAB, YWHAE, YWHAG, YWHAZ, YY1, ZAP70, ZBTB1, ZBTB10, ZBTB11, ZBTB16, ZBTB17, ZBTB2, ZBTB24,
ZBTB26, ZBTB35, ZBTB37, ZBTB38, ZBTB4, ZBTB42, ZBTB43, ZBTB7A, ZBTB7B, ZBTB7C, ZBTB9, ZC3H10, ZC3H11A, ZC3H12C, ZC3H13, ZC3H15, ZC3H18, ZC3H3, ZC3H4, ZC3H8, ZC3HAV1, ZC3HC1, ZC4H2, ZCCHC2, ZCCHC24,
ZCCHC3, ZCCHC7, ZCCHC9, ZCRB1, ZCWPW1, ZDBF2, ZDHHC14, ZDHHC16, ZDHHC18, ZDHHC19, ZDHHC4, ZDHHC5, ZDHHC6, ZDHHC7, ZFAND3, ZFC3H1, ZFP14, ZFP3, ZFP36, ZFP36L1, ZFP36L2, ZFP64, ZFP82, ZFP91, ZFP92,
ZFPL1, ZFR, ZFYVE16, ZFYVE19, ZFYVE27, ZFYVE28, ZHX3, ZIK1, ZKSCAN1, ZKSCAN2, ZKSCAN3, ZKSCAN4, ZKSCAN5, ZMAT3, ZMAT4, ZMIZ1, ZMYM5, ZMYND10, ZMYND8, ZNF114, ZNF12, ZNF121, ZNF132, ZNF133, ZNF136,
ZNF140, ZNF143, ZNF155, ZNF160, ZNF165, ZNF169, ZNF174, ZNF175, ZNF177, ZNF18, ZNF180, ZNF184, ZNF185, ZNF19, ZNF197, ZNF2, ZNF200, ZNF207, ZNF213, ZNF219, ZNF22, ZNF221, ZNF222, ZNF225, ZNF226,
ZNF227, ZNF229, ZNF23, ZNF230, ZNF234, ZNF235, ZNF24, ZNF248, ZNF250, ZNF251, ZNF256, ZNF26, ZNF263, ZNF266, ZNF267, ZNF268, ZNF274, ZNF275, ZNF276, ZNF284, ZNF286A, ZNF287, ZNF3, ZNF304, ZNF318,
ZNF319, ZNF32, ZNF324, ZNF324B, ZNF329, ZNF331, ZNF333, ZNF335, ZNF33A, ZNF341, ZNF343, ZNF35, ZNF383, ZNF384, ZNF394, ZNF397, ZNF407, ZNF408, ZNF410, ZNF416, ZNF419, ZNF420, ZNF429, ZNF431, ZNF433,
ZNF445, ZNF449, ZNF45, ZNF451, ZNF460, ZNF461, ZNF469, ZNF470, ZNF471, ZNF473, ZNF484, ZNF485, ZNF487, ZNF490, ZNF497, ZNF501, ZNF506, ZNF512, ZNF517, ZNF518A, ZNF524, ZNF528, ZNF529, ZNF530, ZNF532,
ZNF544, ZNF546, ZNF547, ZNF548, ZNF549, ZNF550, ZNF551, ZNF552, ZNF557, ZNF558, ZNF559, ZNF561, ZNF562, ZNF567, ZNF568, ZNF569, ZNF570, ZNF576, ZNF577, ZNF579, ZNF580, ZNF585A, ZNF585B, ZNF586, ZNF592,
ZNF593, ZNF594, ZNF595, ZNF597, ZNF599, ZNF609, ZNF621, ZNF622, ZNF629, ZNF638, ZNF646, ZNF655, ZNF667, ZNF668, ZNF672, ZNF674, ZNF678, ZNF683, ZNF684, ZNF689, ZNF696, ZNF699, ZNF7, ZNF700, ZNF704,
ZNF706, ZNF707, ZNF710, ZNF716, ZNF717, ZNF718, ZNF721, ZNF74, ZNF740, ZNF75A, ZNF763, ZNF77, ZNF773, ZNF774, ZNF778, ZNF780A, ZNF780B, ZNF784, ZNF786, ZNF787, ZNF79, ZNF790, ZNF791, ZNF792, ZNF8,
ZNF800, ZNF805, ZNF81, ZNF814, ZNF827, ZNF829, ZNF830, ZNF837, ZNF84, ZNF846, ZNHIT1, ZNHIT2, ZNHIT3, ZNRF1, ZNRF3, ZP1, ZP3, ZRANB1, ZSCAN16, ZSCAN22, ZSCAN5A, ZSWIM3, ZSWIM6, ZSWIM7, ZZEF1
